Organism: Homo sapiens
Source: Harmonizome dataset DisGeNET Gene-Phenotype Associations
Set type: phenotype
Association: gene-phenotype associations curated from genetic association studies
Measurement: genetic association by data aggregation from genome-wide association and other genetic association studies

Genes (21):
- C2CD3 (C2 domain containing 3 centriole elongation regulator)
- CELSR2 (cadherin EGF LAG seven-pass G-type receptor 2)
- CPLANE1 (ciliogenesis and planar polarity effector complex subunit 1)
- EDN1 (endothelin 1)
- FAM149B1 (family with sequence similarity 149 member B1)
- GNAI3 (G protein subunit alpha i3)
- INTU (inturned planar cell polarity protein)
- KIAA0753 (KIAA0753)
- KIF7 (kinesin family member 7)
- NEK1 (NIMA related kinase 1)
- OFD1 (OFD1 centriole and centriolar satellite protein)
- PDE6D (phosphodiesterase 6D)
- PLCB4 (phospholipase C beta 4)
- PTCH1 (patched 1)
- PTCH2 (patched 2)
- SUFU (SUFU negative regulator of hedgehog signaling)
- TCTN3 (tectonic family member 3)
- TMEM107 (transmembrane protein 107)
- TMEM216 (transmembrane protein 216)
- TMEM231 (transmembrane protein 231)
- WDPCP (WD repeat containing planar cell polarity effector)

Gene list: Hamartoma
A disordered proliferation of mature tissues that is native to the site of origin - eg, exostoses, nevi and soft tissue hamartomas. Although most hamartomas are benign, some histologic subtypes - eg, neuromuscular hamartoma, may proliferate aggressively such as mesenchymal cystic hamartoma, Sclerosing epithelial hamartoma, Sclerosing metanephric hamartoma. (Human Phenotype Ontology, HP_0010566)
Link: https://www.disgenet.org/browser/0/1/0/C0018552
